Invasive pituitary adenoma
Homo sapiens, DisGeNET, all sources

UMLS: C2960725
Class: Neoplastic Process

Score below 0.1, mostly text-mined (15):
VEGFA CAV1 CIRBP DNMT1 DNMT3A FOXC1 GH1 MMP8 NME1 PLAG1 PRL TIMP1 AKT3 TWSG1 MIR145
